Organism: Danio rerio
Source: Gene Ontology annotations
Aspect: biological process
Evidence codes: ISS sequence or structural similarity

Genes annotated directly (1):
- impact (impact RWD domain protein): involved in, ISS

GO term: regulation of cytoplasmic translational initiation in response to stress
Modulation of the frequency, rate or extent of cytoplasmic translational initiation as a result of a stimulus indicating the organism is under stress. The stress is usually, but not necessarily, exogenous (e.g. temperature, humidity, ionizing radiation).
Identifier: GO:1990611
Parent terms: is a regulation of translational initiation in response to stress; is a regulation of cytoplasmic translational initiation; is a regulation of cytoplasmic translation in response to stress
